# NCI-H2052

Organism: Homo sapiens
Source: Harmonizome dataset Klijn et al., Nat. Biotechnol., 2015 Cell Line Gene Mutation Profiles
Set type: cell line
Association: gene-cell line associations by mutation of gene in cell line
Measurement: single nucleotide polymorphism by microarray

disease: mesothelioma (pleura primary) (Cell Line Ontology, CLO_0008042)

Genes (75):
- ABCC4 (ATP binding cassette subfamily C member 4 (PEL blood group))
- ACCS (1-aminocyclopropane-1-carboxylate synthase homolog (inactive))
- ACSS2 (acyl-CoA synthetase short chain family member 2)
- AHNAK (AHNAK nucleoprotein)
- AKAP13 (A-kinase anchoring protein 13)
- ATP13A3 (ATPase 13A3)
- BBX (BBX high mobility group box domain containing)
- DHRS11 (dehydrogenase/reductase 11)
- DHX57 (DExH-box helicase 57)
- DNAAF3 (dynein axonemal assembly factor 3)
- DOCK1 (dedicator of cytokinesis 1)
- EDA (ectodysplasin A)
- ERCC6L2 (ERCC excision repair 6 like 2)
- FAM120A2P (family with sequence similarity 120A2, pseudogene)
- FAM161A (FAM161 centrosomal protein A)
- FZD3 (frizzled class receptor 3)
- GANAB (glucosidase II alpha subunit)
- GATAD2B (GATA zinc finger domain containing 2B)
- GIPC1 (GIPC PDZ domain containing family member 1)
- HOXB3 (homeobox B3)
- IRF3 (interferon regulatory factor 3)
- JMJD1C (jumonji domain containing 1C)
- KMT2C (lysine methyltransferase 2C)
- KRR1 (KRR1 small subunit processome component)
- KRT78 (keratin 78)
- LOXL4 (lysyl oxidase like 4)
- LTBP4 (latent transforming growth factor beta binding protein 4)
- MAGI1 (membrane associated guanylate kinase, WW and PDZ domain containing 1)
- MED1 (mediator complex subunit 1)
- MED13 (mediator complex subunit 13)
- MMP10 (matrix metallopeptidase 10)
- MT1A (metallothionein 1A)
- MTG2 (mitochondrial ribosome associated GTPase 2)
- NOP14 (NOP14 nucleolar protein)
- NOP56 (NOP56 ribonucleoprotein)
- ORAI1 (ORAI calcium release-activated calcium modulator 1)
- PAMR1 (peptidase domain containing associated with muscle regeneration 1)
- PAPSS1 (3'-phosphoadenosine 5'-phosphosulfate synthase 1)
- PCDHGB6 (protocadherin gamma subfamily B, 6)
- PDXDC1 (pyridoxal dependent decarboxylase domain containing 1)
- PEX11B (peroxisomal biogenesis factor 11 beta)
- PLEKHM2 (pleckstrin homology and RUN domain containing M2)
- POC5 (POC5 centriolar protein)
- POLD4 (DNA polymerase delta 4, accessory subunit)
- POLE2 (DNA polymerase epsilon 2, accessory subunit)
- PPFIA3 (PPFI scaffold protein A3)
- PTPN23 (protein tyrosine phosphatase non-receptor type 23)
- PYHIN1 (pyrin and HIN domain family member 1)
- RAET1G (retinoic acid early transcript 1G)
- RASSF2 (Ras association domain family member 2)
- RBM33 (RNA binding motif protein 33)
- RPH3AL (rabphilin 3A like (without C2 domains))
- RPTOR (regulatory associated protein of MTOR complex 1)
- RRP12 (ribosomal RNA processing 12 homolog)
- RYK (receptor like tyrosine kinase)
- SEMA4C (semaphorin 4C)
- SETBP1 (SET binding protein 1)
- SIGMAR1 (sigma receptor chaperone 1)
- SLCO4A1 (solute carrier organic anion transporter family member 4A1)
- SMPDL3A (sphingomyelin phosphodiesterase acid like 3A)
- SPTAN1 (spectrin alpha, non-erythrocytic 1)
- TCF20 (transcription factor 20)
- TEX2 (testis expressed 2)
- TGOLN2 (trans-golgi network protein 2)
- TJP1 (tight junction protein 1)
- TP53BP1 (tumor protein p53 binding protein 1)
- TPR (translocated promoter region, nuclear basket protein)
- ULK3 (unc-51 like kinase 3)
- USP49 (ubiquitin specific peptidase 49)
- VPS13C (vacuolar protein sorting 13 homolog C)
- ZHX1 (zinc fingers and homeoboxes 1)
- ZNF780A (zinc finger protein 780A)
- ZNF790 (zinc finger protein 790)
- ZNF814 (zinc finger protein 814)
- ZNF836 (zinc finger protein 836)
